Organism: Homo sapiens
Source: ChEA3 tissue library, adipose
Content: genes co-expressed with the factor in samples of this tissue

Co-expressed genes (300):
COX7A2, HDDC2, TRAPPC2L, MRPS15, HTRA2, PTPMT1, UROD, EIF2B3, NSMCE1, NFU1, SAMM50, BLVRB, ALKBH3, POP5, FIS1, VDAC3, C1orf50, NUBP1, MRPS22, MRPL53, NDUFS5, MRPL40, EIF3K, LAMTOR2, HINT2,
UQCRC1, SHLD1, SPAG7, MRPL24, HDDC3, SNRPD2, NDUFB9, UQCR10, RFXANK, TMEM219, IDH3B, ATP5F1C, HSD17B10, MRPL21, ZMAT2, FUNDC2, WASHC3, VBP1, MRPS11, MGST3, COXFA4, MRPS28, MRPS18B, ATP5MG, NDUFV2,
STRA13, TMEM14B, LTAP1, STAMBP, NSL1, SMUG1, NDUFA6, NAXE, SDHB, COX6B1, IAH1, NDUFB4, NIF3L1, ATP5PO, NDUFA1, PCGF1, HYI, FABP4, MRPL39, NDUFA2, NDUFB5, HAX1, TACO1, SUCLG1, NDUFB8,
ANAPC15, PIH1D1, MRPL54, COMMD1, MRPL10, SFXN4, COX4I1, HIKESHI, NSMCE2, PCBD1, CIB2, STOML2, COA3, DMAC1, MRPL9, RAD23A, UQCRH, MRPL47, COMMD9, SDHAF4, UBXN1, PRADC1, MTIF3, FAHD2A, MRPL20,
POP4, RBIS, BLVRA, NDUFS4, MRPL45, MRPS18A, ATP5ME, LETMD1, TMEM147, UQCRFS1, GPX4, SPR, CHCHD6, SNX17, DECR1, FLAD1, PRDX5, ATP5MK, UQCRB, GSTK1, PMM1, PSMB1, NDUFA12, TMEM126A, CHCHD4,
HEXIM2, NDUFS3, MRPL16, FAHD2B, PKIG, ECHS1, PEX11G, TEX264, SLC25A17, PSMB4, TMEM223, PRDX2, UQCRC2, MRPL11, SNAPIN, ATRAID, CYB5A, NDUFB3, TIMM10, KGD4, MRPL27, NDUFA13, SOD1, UXT, ATOX1,
ATP5PD, PSMA7, TATDN3, MPC1, TOMM22, SPMIP6, PCTP, CAMK1, TMEM14C, RNF181, BLOC1S1, HSD17B8, LENG1, DDRGK1, TPRKB, SNRNP25, KHK, SAT2, ME3, TOMM6, GTF3C6, COX6C, NDUFB10, IMP4, SLC25A33,
IFI27L1, PSMD8, TMEM59, CRLS1, PET100, GATB, PECR, C2orf76, NDUFA3, ZCWPW1, ATP5F1E, NHEJ1, CDKN2C, POLR2G, FOXRED1, ECI2, PQBP1, NDUFB11, RP11-178C3.1, DCTN6, DHRS4L2, NDUFA7, LRRC23, ATP5MC2, PSMB7,
IFT46, NDUFC2, RIDA, ATPAF1, CLTB, ATP6V0E1, NIPSNAP2, YJU2, PSMB6, C1orf54, ATP5MF, LYPLAL1, STX8, BUD31, VPS72, C11orf52, TMEM120A, PSME1, LIPT2, ZFYVE21, TMEM230, COPRS, PIR, COMMD7, TREX1,
TRAPPC3, MTFR1L, PMPCB, SHMT1, SDHD, MYL6, TRPT1, COQ3, HMCES, DHRS7B, ECSIT, EXOSC5, PEX14, EIF2D, TBCA, PHOSPHO2, ISCU, NDUFA8, CYC1, MRPS33, MRM3, PSMA6, APOM, ATP23, GET3,
ATG4A, NT5M, UQCRQ, SIRT2, BCCIP, MAGOH, MRPL18, TIMM17B, SGF29, ACOT13, PRDX6, CLDND2, DCXR, SMIM20, BRK1, FAM219B, HMGCL, CHCHD3, GSTZ1, ACOT4, CACYBP, FAH, CRYL1, ZHX1-C8orf76, UBE2F,
R3HCC1, SLC25A3, PXMP2, FNTB, MRPL15, GNPAT, OSCP1, MTCP1, UQCC5, NEDD8, CYSTM1, ATP5PF, COX6A1, VPS45, TMEM256, RPL27, ZBED11, ALG8, ACAT1, PSMD4, RPS20, AK2, TMEM42, ACOX2, PARK7

Transcription factor: THYN1 (thymocyte nuclear protein 1)
